Organism: Drosophila melanogaster
Source: Gene Ontology annotations
Aspect: molecular function
Evidence codes: IEA electronic annotation; IMP mutant phenotype; IPI physical interaction; ISS sequence or structural similarity; NAS non-traceable author statement; TAS traceable author statement

Genes annotated directly (56):
- lush (lush): enables, NAS PMID:11238251; TAS PMID:14505368; IEA
- Obp18a (Odorant-binding protein 18a): enables, IEA; ISS PMID:21527792
- Obp19a (Odorant-binding protein 19a): enables, NAS PMID:11729153; IEA; ISS PMID:21527792
- Obp19b (Odorant-binding protein 19b): enables, IEA; ISS PMID:21527792
- Obp19c (Odorant-binding protein 19c): enables, IEA; ISS PMID:21527792
- Obp19d (Odorant-binding protein 19d): enables, IEA; ISS PMID:21527792
- Obp22a (Odorant-binding protein 22a): enables, IEA; ISS PMID:21527792
- Obp28a (Odorant-binding protein 28a): enables, IEA; ISS PMID:21527792
- Obp44a (Odorant-binding protein 44a): enables, IEA; ISS PMID:21527792
- Obp46a (Odorant-binding protein 46a): enables, ISS PMID:21527792
- Obp47a (Odorant-binding protein 47a): enables, IEA; ISS PMID:21527792
- Obp47b (Odorant-binding protein 47b): enables, IEA; ISS PMID:21527792
- Obp49a (Odorant-binding protein 49a): enables, IEA; ISS PMID:21527792
- Obp50a (Odorant-binding protein 50a): enables, ISS PMID:21527792
- Obp50b (Odorant-binding protein 50b): enables, ISS PMID:21527792
- Obp50c (Odorant-binding protein 50c): enables, IEA; ISS PMID:21527792
- Obp50d (Odorant-binding protein 50d): enables, ISS PMID:21527792
- Obp50e (Odorant-binding protein 50e): enables, IEA; ISS PMID:21527792
- Obp51a (Odorant-binding protein 51a): enables, IEA; ISS PMID:21527792
- Obp56a (Odorant-binding protein 56a): enables, NAS PMID:11238251; IEA; ISS PMID:21527792
- Obp56b (Odorant-binding protein 56b): enables, IEA; ISS PMID:21527792
- Obp56c (Odorant-binding protein 56c): enables, IEA; ISS PMID:21527792
- Obp56d (Odorant-binding protein 56d): enables, NAS PMID:11729153; IEA; ISS PMID:21527792
- Obp56e (Odorant-binding protein 56e): enables, IEA; ISS PMID:21527792
- Obp56f (Odorant-binding protein 56f): enables, IEA; ISS PMID:21527792
- Obp56g (Odorant-binding protein 56g): enables, IEA; ISS PMID:21527792
- Obp56h (Odorant-binding protein 56h): enables, NAS PMID:11238251; IEA; ISS PMID:21527792
- Obp56i (Odorant-binding protein 56i): enables, IEA; ISS PMID:21527792
- Obp57a (Odorant-binding protein 57a): enables, NAS PMID:12213773; IEA; ISS PMID:21527792
- Obp57b (Odorant-binding protein 57b): enables, NAS PMID:12213773; IEA; ISS PMID:21527792
- Obp57c (Odorant-binding protein 57c): enables, NAS PMID:12213773; IEA; ISS PMID:21527792
- Obp57d (Odorant-binding protein 57d): enables, NAS PMID:12213773; IEA; ISS PMID:21527792
- Obp57e (Odorant-binding protein 57e): enables, NAS PMID:12213773; IEA; ISS PMID:21527792
- Obp58b (Odorant-binding protein 58b): enables, IEA; ISS PMID:21527792
- Obp58c (Odorant-binding protein 58c): enables, IEA; ISS PMID:21527792
- Obp58d (Odorant-binding protein 58d): enables, ISS PMID:21527792
- Obp59a (Odorant-binding protein 59a): enables, IEA; ISS PMID:21527792
- Obp69a (Odorant-binding protein 69a): enables, IEA; ISS PMID:21527792
- Obp73a (Odorant-binding protein 73a): enables, IEA; ISS PMID:21527792
- Obp83a (Odorant-binding protein 83a): enables, IEA; ISS PMID:21527792
- Obp83b (Odorant-binding protein 83b): enables, IEA; ISS PMID:21527792
- Obp83cd (Odorant-binding protein 83cd): enables, IEA; ISS PMID:21527792
- Obp83ef (Odorant-binding protein 83ef): enables, IEA; ISS PMID:21527792
- Obp83g (Odorant-binding protein 83g): enables, IEA; ISS PMID:21527792
- Obp84a (Odorant-binding protein 84a): enables, IEA; ISS PMID:21527792
- Obp8a (Odorant-binding protein 8a): enables, IEA; ISS PMID:21527792
- Obp93a (Odorant-binding protein 93a): enables, ISS PMID:21527792
- Obp99a (Odorant-binding protein 99a): enables, NAS PMID:11238251; IEA; ISS PMID:21527792
- Obp99b (Odorant-binding protein 99b): enables, NAS PMID:11238251; IEA; ISS PMID:21527792
- Obp99c (Odorant-binding protein 99c): enables, IEA; ISS PMID:21527792
- Obp99d (Odorant-binding protein 99d): enables, IEA; ISS PMID:21527792
- Or43a: enables, TAS PMID:12593988; IEA; ISS
- Or43b: enables, IMP PMID:14586020; IEA
- Or67a: enables, IPI with Orco PMID:25597985; IEA; ISS
- Or85b: enables, IMP PMID:20147286; IPI with Orco PMID:25597985; IEA; ISS
- Orco: enables, IPI with Or67a PMID:25597985; IPI with Or85b PMID:25597985; IEA; ISS

Genes annotated directly: enables, IEA; ISS (55):
Or7a, Or56a, Or45a, Or82a, Or47a, Or23a, Or42b, Or22b, Or74a, Or30a, Or1a, Or85e, Or59a, Or88a, Or71a, Or83c, Or33c, Or24a, Or63a, Or19b, Or49a, Or19a, Or85f, Or65c, Or47b,
Or2a, Or85c, Or67c, Or22a, Or67d, Or22c, Or13a, Or45b, Or42a, Or98a, Or94a, Or83a, Or35a, Or92a, Or33b, Or59b, Or67b, Or9a, Or65a, Or46a, Or33a, Or98b, Or49b, Or85a, Or94b,
Or10a, Or65b, Or69a, Or85d, Or59c

GO term: odorant binding
Binding to an odorant, any substance capable of stimulating the sense of smell.
Identifier: GO:0005549
Parent terms: is a binding
Child terms with annotated genes: pheromone binding (7)
